# amino acid transmembrane transporter activity

Organism: Canis lupus familiaris
Source: Gene Ontology annotations
Aspect: molecular function
Evidence codes: IBA biological aspect of ancestor; IEA electronic annotation; ISS sequence or structural similarity

Enables the transfer of amino acids from one side of a membrane to the other. Amino acids are organic molecules that contain an amino group and a carboxyl group.

Genes annotated directly: enables, IEA (11):
LOC482987, SLC7A1, SLC7A8, SLC38A9, SLC38A2, SLC6A6, A0A8I3P3R2, SLC7A5, SLC7A2, SLC6A20, SLC16A2

Genes annotated directly: enables, IBA; IEA (14):
LOC100683471, LOC100686261, LOC119866315, LOC100686518, SLC7A14, LOC486765, A0A8I3NVZ4, A0A8I3P4N5, SLC7A4, A0A8I3S0H9, LOC119866314, LOC100687078, LOC119866415, LOC119866316

Shown not to apply (1):
- PDPN (podoplanin): enables, ISS

Further genes annotated to more specific terms (80):
A0A8I3NC10, CTNS, GRIA1, GRIA2, GRIA3, GRID1, GRID2, GRIK2, GRIK3, GRIK5, GRIN1, GRIN2A, GRIN2B, GRIN2C, GRIN2D, GRIN3A, GRIN3B, MFSD12, SFXN1, SFXN3, SLC15A4, SLC16A10, SLC17A6, SLC17A7, SLC17A8,
SLC1A1, SLC1A2, SLC1A3, SLC1A4, SLC1A5, SLC1A6, SLC1A7, SLC22A2, SLC25A12, SLC25A13, SLC25A15, SLC25A18, SLC25A2, SLC25A22, SLC25A26, SLC25A29, SLC25A38, SLC32A1, SLC36A1, SLC36A2, SLC36A4, SLC38A1, SLC38A10, SLC38A11, SLC38A3,
SLC38A4, SLC38A5, SLC38A6, SLC38A7, SLC38A8, SLC3A1, SLC3A2, SLC43A1, SLC43A2, SLC47A1, SLC66A1, SLC6A1, SLC6A11, SLC6A12, SLC6A13, SLC6A14, SLC6A15, SLC6A18, SLC6A19, SLC6A5, SLC6A7, SLC6A8, SLC6A9, SLC7A10, SLC7A11,
SLC7A6, SLC7A7, SLC7A9, TSPO2, UCP2

Identifier: GO:0015171
Synonyms: amino acid permease activity
Parent terms: is a transmembrane transporter activity
Child terms with annotated genes: glutamate-gated receptor activity (15); amino acid:monoatomic cation symporter activity (24); acidic amino acid transmembrane transporter activity (17); basic amino acid transmembrane transporter activity (15); neutral L-amino acid transmembrane transporter activity (38); L-amino acid transmembrane transporter activity (61); gamma-aminobutyric acid transmembrane transporter activity (7); D-amino acid transmembrane transporter activity (1); methionine transmembrane transporter activity (1); 5-aminolevulinic acid transmembrane transporter activity (1); amino acid:monoatomic cation antiporter activity (3); S-adenosyl-L-methionine:S-adenosyl-L-homocysteine antiporter activity (1)
